Organism: Homo sapiens
Source: ChEA3, ARCHS4 co-expression library
Content: the 300 genes whose expression follows the factor's most closely across public RNA-seq samples

Co-expressed genes (300):
EBF1 DCC SLC17A6 MAB21L1 ONECUT2 IGFBPL1 TUBA1A TUBB3 TRH CNTN2 MAP6 NCAM1 PCBP4 TUBB2B MAP1B BARHL2 GREM2 GAP43 MSANTD3-TMEFF1 TAGLN3 NR2F1 STMN2 ZNF736P5Y INA MLLT11
GFY NHLH2 ELAVL4 C1QL4 PHF21B NREP STMN4 SOX11 POU3F2 NHLH1 KIF5C EBF3 CRMP1 PTH2 AUTS2 CCNI THSD7A LHX2 UBE2E3 GDAP1L1 TRIM36 ELAVL2 H3-3A AGAP1 NALF1
EVX2 NOVA1 MAP3K13 ELAVL3 ISLR2 GPC2 RCN2 GNG3 DCX NDST3 BARHL1 LNPK GNG8 GNG2 ATAT1 RUFY3 WSB1 NKAIN1 ZFHX4 TCEAL7 DPYSL5 DYNC1I2 ZC2HC1A DLL3 NRN1
RBFOX2 FEZF1 SOX4 MEIS2 FNBP1L ST18 INSM1 STMN1 HDAC2 KLF7 KALRN SYT4 OLIG3 FNDC5 RAB3B DDAH2 NKAIN4 CHRNB4 DNER TCAF1 TMEM169 NFASC ST8SIA2 MYT1 NOVA2
RPL23AP10 RTN1 SSTR2 KLC1 LHX5 TTC3 PTPRG KHDRBS3 CELF5 BASP1 UCHL1 MPP3 POU2F2 FZD3 GSTA4 CCDC112 PBX3 CACNA2D1 LRRN3 DISP3 CEP170 DACH1 PAK5 CTNND2 TUBB
KIAA0408 ARK2C NECAB2 EPHB1 MAP2 TMSB15A MAGED4B UNCX CELF4 CHST8 JPT1 PGM2L1 RGMB ONECUT3 SCRT2 SSBP3 NR2F2 ACTL6B CHRNA3 KLHL35 PCDHB2 DRAXIN DCLK2 PKIA AKAP6
BICD1 MARCKSL1 SVBP EBF2 PAK3 ACVR2B CHRNA7 CADM1 TMSB10 BRSK2 ENO2 CTNNA2 ZNF608 NMNAT2 PRPH SLITRK1 DPYSL4 HS3ST5 ZIC4 MYO16 CCDC184 MDGA1 MAPK10 MAPK8 CELF3
TMEM35A MATCAP1 ATCAY TNRC6C TMEM200B LEMD1 KLHL13 CXADR GPR139 TBR1 CNIH2 REM2 TP53I11 MORN4 APLP1 DPYSL3 SANBR TUBB2A CACNB3 CNGB1 ZIC1 RGS8 TMSB15B CHRNA4 NSG1
BTBD17 GTF2IP1 TMEM121B TFAP2D EIF1B MEX3A SLC4A8 FAXC CNR1 EYA2 RBP1 NIPSNAP1 CLASP2 NOL4L KIFAP3 LRCH2 GPR153 MEX3B KLHDC8A ADGRL3 KIDINS220 ACTG1 SRGAP3 KIAA1549 CATSPERQ
CNTNAP2 EOMES CSRNP3 ABI2 XKR4 TIA1 PCDHA10 MAPT GCK GREB1L TERF2IP SLC16A2 ING4 CDH2 ADCYAP1 LRRC49 MANEAL ONECUT1 RPL10P14 MACROH2A2 BLCAP TMEM163 NBEA KLHDC8B ZFP90
ROBO2 CARMIL3 MYEF2 GOLGA6L4 NDN BEX4 PPIL6 DAAM1 GAL3ST4 DCAF7 DALRD3 TRAPPC13P1 MAGED4 SYT5 BAZ2B TCF7L2 ZKSCAN1 CELSR3 HTR2C KIF3A NEFM FAM229B GPM6A TBC1D3I CDK5R1
ABTB2 P2RX3 HCN3 SEZ6L2 ZNF738 ZNF292 VAT1 TMSB4XP4 GRM2 HUNK SUMO2 BEX2 CHD7 EVX1 SBK1 ZNF618 DMRTA2 FAM227A HSDL1 RSPO3 NLGN1 LRRC55 DENND6B DYNLT2B BSCL2

Transcription factor: LHX9 (LIM homeobox 9)
